Organism: Xenopus tropicalis
Source: Alliance of Genome Resources disease annotations
Further genes annotated only to more specific terms: 622
Evidence codes: IEA electronic annotation

Associated genes (1):
- lmna (lamin A/C): implicated via orthology, IEA based on lmna (Dre)

Disease: muscle tissue disease
A muscular disease located in the muscle tissue.
Identifier: DOID:66
Synonyms: muscle tissue disorder
Parent terms: is a muscular disease
Child terms with annotated genes: distal arthrogryposis (29); 3-methylcrotonyl-CoA carboxylase deficiency (2); sinoatrial node disease (7); myostatin-related muscle hypertrophy (2); myopathy (503); malignant hyperthermia (8); Muscle Tissue Neoplasms (115); atrophic muscular disease (7); gas gangrene (1)
